Relations of Homo sapiens FRMD6 in curated interaction databases, through Pathway Commons

FRMD6 interacts with ADPRS (IntAct) [PMID 28514442]; AFDN (BioGRID) [PMID 34079125]; AP3B1 (IntAct) [PMID 28514442]; AP3D1 (IntAct) [PMID 28514442]; AP3M1 (IntAct) [PMID 28514442]; APBB2 (IntAct) [PMID 28514442]; APP (IntAct/BioGRID) [PMID 28514442, 33961781]; ARF6 (BioGRID) [PMID 34079125]; ARL13B (BioGRID) [PMID 35844135]; BLZF1 (IntAct/BioGRID) [PMID 25416956]; COX6B2 (IntAct/BioGRID) [PMID 25416956]; CTCF (IntAct/BioGRID) [PMID 34591612]; DCD (IntAct/BioGRID) [PMID 24981860]; DDX39A (BioGRID) [PMID 32393512]; DNAJA3 (IntAct/BioGRID) [PMID 25416956]; EXOC5 (IntAct/BioGRID) [PMID 25416956]; FBN2 (IntAct) [PMID 28514442]; FTL (BioGRID) [PMID 33961781]; GIPC1 (IntAct/BioGRID) [PMID 29467281]; GMCL1 (IntAct/BioGRID) [PMID 25416956]; H1-3 (BioGRID) [PMID 33961781]; HMBOX1 (IntAct/BioGRID) [PMID 25416956]; HSPA2 (IntAct) [PMID 28514442]; IKZF1 (IntAct/BioGRID) [PMID 25416956, 32296183]; JMJD6 (IntAct/BioGRID) [PMID 25416956].
FRMD6 interacts with KAT5 (IntAct) [PMID 32814053]; KCTD17 (IntAct/BioGRID) [PMID 26186194, 28514442]; LDHAL6A (IntAct) [PMID 28514442]; LMO3 (IntAct) [PMID 32814053]; LRRC1 (IntAct) [PMID 28514442]; LZTS2 (IntAct/BioGRID) [PMID 25416956]; MAK16 (IntAct/BioGRID) [PMID 28514442, 32296183, 33961781]; MED4 (IntAct/BioGRID) [PMID 25416956]; MID2 (IntAct/BioGRID) [PMID 25416956]; MLH1 (IntAct/BioGRID/HPRD) [PMID 16189514, 28514442, 29892012, 31515488, 32296183]; MYC (IntAct) [PMID 21150319]; NKAPD1 (IntAct/BioGRID) [PMID 32296183]; PALS1 (IntAct) [PMID 28514442]; PARD6B (IntAct/BioGRID) [PMID 32296183]; PATJ (IntAct) [PMID 28514442]; PDIA3 (IntAct/BioGRID) [PMID 30021884]; PMS1 (IntAct) [PMID 28514442]; PMS2 (IntAct) [PMID 28514442]; PPIA (IntAct) [PMID 32814053]; PPP1CA (IntAct) [PMID 28514442]; PRKAR1A (IntAct) [PMID 28514442]; PRKCA (IntAct) [PMID 32814053]; PTGES3 (IntAct) [PMID 28514442]; RASSF7 (IntAct/BioGRID) [PMID 26186194, 28514442]; RASSF8 (IntAct/BioGRID/HPRD) [PMID 16189514, 26186194, 28514442, 33961781].
FRMD6 interacts with SETDB1 (IntAct) [PMID 32814053]; SFN (IntAct/BioGRID) [PMID 28514442, 36931259]; SHMT1 (IntAct) [PMID 28514442]; SNX17 (IntAct/BioGRID) [PMID 26186194, 28514442]; SORL1 (IntAct) [PMID 28514442]; SSX2IP (IntAct/BioGRID) [PMID 25416956]; SUV39H1 (IntAct/BioGRID) [PMID 23455924]; SYT17 (IntAct/BioGRID) [PMID 32296183]; TCF12 (BioGRID) [PMID 21516116]; TLK2 (IntAct/BioGRID) [PMID 32296183]; TP53 (BioGRID) [PMID 32807901]; TP53BP2 (IntAct/BioGRID) [PMID 26186194, 28514442, 33961781]; TRIM55 (IntAct/BioGRID) [PMID 31391242]; TRIM63 (IntAct/BioGRID) [PMID 31391242]; TSC22D4 (IntAct/BioGRID/HPRD) [PMID 16189514]; VIRMA (BioGRID) [PMID 29507755]; WDR7 (BioGRID) [PMID 25416956]; YWHAB (IntAct/BioGRID/HPRD) [PMID 15324660, 17353931, 24366813, 28514442, 33961781, 36931259]; YWHAE (IntAct/BioGRID) [PMID 28514442, 31980649, 35271311, 36931259]; YWHAG (IntAct/BioGRID) [PMID 15324660, 17353931, 24366813, 28514442, 32814053, 33961781 and 1 more]; YWHAH (IntAct/BioGRID) [PMID 24366813, 28514442, 33961781, 36931259]; YWHAQ (IntAct/BioGRID) [PMID 24366813, 28514442, 33961781, 36931259]; YWHAZ (IntAct/BioGRID) [PMID 28514442, 33961781, 36931259]; ZNF543 (BioGRID) [PMID 33961781].